GO term: innate immune response in mucosa
Species: Rattus norvegicus
Database: Gene Ontology annotations
Description: Any process of the innate immune response that takes place in the mucosal tissues.
Identifier: GO:0002227
Parent terms: is a mucosal immune response; is a innate immune response
Aspect: biological process
Evidence codes: IBA biological aspect of ancestor; IDA direct assay; IEA electronic annotation; ISO sequence orthology

Genes annotated directly (4):
- Apoa4 (apolipoprotein A4): involved in, IEA; ISO
- Camp (cathelicidin antimicrobial peptide): involved in, IEA; ISO
- Nod2 (nucleotide-binding oligomerization domain containing 2): acts upstream of or within, ISO
- Sftpd (surfactant protein D): involved in, IDA PMID:11704542

Genes annotated directly: involved in, IBA; ISO (9):
Bpifb1, Defb1, H2bc6, H2bcl1, H2bcl2, Hist1h2bo, Hist1h2bq, LOC100361866, Rnase3

Genes annotated directly: involved in, ISO (16):
H2bc12, H2bc3, H2bc9, H2bc12l1, Pla2g1b, H2bc18, Ltf, Cldn2, H2bc8, H2bc14, H2bc27, Fau, Rpl39, Defa3, H2bc21, Il4

Genes annotated directly: involved in, IBA (15):
Defb10, Defb11, Defb37, Defb38, Defb39, Defb9, Ear1, Ear1l1, H2bc4, H3c13, H3c15, Hist1h2bg, Hist3h2ba, LOC120097727, Rnase17
